Organism: Homo sapiens
Source: Enrichr library Virus-Host PPI P-HIPSTer 2020
Set type: human proteins that interact, or are predicted to interact, with a virus or viral protein
Resource: http://phipster.org/

Genes (21):
- YWHAZ (tyrosine 3-monooxygenase/tryptophan 5-monooxygenase activation protein zeta)
- ESR1 (estrogen receptor 1)
- STAT1 (signal transducer and activator of transcription 1)
- TERF2 (telomeric repeat binding factor 2)
- RBL2 (RB transcriptional corepressor like 2)
- GRB2 (growth factor receptor bound protein 2)
- ITGA4 (integrin subunit alpha 4)
- YWHAG (tyrosine 3-monooxygenase/tryptophan 5-monooxygenase activation protein gamma)
- RBL1 (RB transcriptional corepressor like 1)
- STAT3 (signal transducer and activator of transcription 3)
- SFN (stratifin)
- YWHAE (tyrosine 3-monooxygenase/tryptophan 5-monooxygenase activation protein epsilon)
- SRC (SRC proto-oncogene, non-receptor tyrosine kinase)
- TERF1 (telomeric repeat binding factor 1)
- YWHAB (tyrosine 3-monooxygenase/tryptophan 5-monooxygenase activation protein beta)
- YWHAQ (tyrosine 3-monooxygenase/tryptophan 5-monooxygenase activation protein theta)
- FN1 (fibronectin 1)
- BAG3 (BAG cochaperone 3)
- YWHAH (tyrosine 3-monooxygenase/tryptophan 5-monooxygenase activation protein eta)
- RB1 (RB transcriptional corepressor 1)
- MDM2 (MDM2 proto-oncogene)

Gene list: Hepatitis C virus genotype 2 E2 protein
